Organism: Homo sapiens
Source: Enrichr library Virus-Host PPI P-HIPSTer 2020
Set type: human proteins that interact, or are predicted to interact, with a virus or viral protein
Resource: http://phipster.org/

Genes (69):
SFN, PFAS, STAT1, YWHAH, PSMD4, GSK3B, STAT3, WFDC8, PAPLN, TFPI, YWHAG, SPINT2, GRB2, SPINT3, COL7A1, COL28A1, VCP, YWHAZ, BRCA1, COL6A3, ELAVL1, TARS1, TRIB3, DDX3X, ARRB2,
UBD, CD8A, RAD23B, YWHAB, MAGOH, SMARCA5, BAG3, EPPIN, ITGA4, CTNNB1, RPS2, SUMO2, CDK2, WFIKKN1, SQSTM1, LILRB1, EGFR, VCAM1, TUBA1A, EP300, SPINT1, SF3A1, AMBP, MSN, APLP2,
SRC, APP, AP2A1, TK1, PAICS, YWHAE, FN1, ATM, CSNK2A1, ANXA2, TFPI2, UBC, TAP2, SUMO1, YWHAQ, NDUFA9, TRIM28, WFIKKN2, ARHGEF4

Set: Kyasanur Forest disease virus NS3
